positive regulation of mitochondrial ATP synthesis coupled electron transport
Homo sapiens, miEAA, miRPathDB GO Biological process mature

microRNAs (1):
hsa-miR-410-3p
